positive regulation of protein kinase activity
Bos taurus, Gene Ontology annotations

Any process that activates or increases the frequency, rate or extent of protein kinase activity.

Identifier: GO:0045860
Synonyms: up regulation of protein kinase activity; up-regulation of protein kinase activity; upregulation of protein kinase activity
Parent terms: is a positive regulation of protein phosphorylation; is a positive regulation of kinase activity; is a regulation of protein kinase activity
Child terms with annotated genes: activation of protein kinase activity (6); positive regulation of protein serine/threonine kinase activity (6)
Aspect: biological process
Evidence codes: IDA direct assay; ISS sequence or structural similarity

Genes annotated directly (4):
- MRNIP (MRN complex interacting protein): involved in, ISS
- ADCYAP1 (adenylate cyclase activating polypeptide 1): involved in, IDA PMID:23800469
- RAPGEF2 (Rap guanine nucleotide exchange factor 2): involved in, ISS
- RAP1A (RAP1A, member of RAS oncogene family): involved in, ISS

Further genes annotated to more specific terms (11):
- STRADA (STE20 related adaptor alpha)
- MAP3K7 (mitogen-activated protein kinase kinase kinase 7)
- ETAA1 (ETAA1 activator of ATR kinase)
- CIB1 (calcium and integrin binding 1)
- ITGB1BP1 (integrin subunit beta 1 binding protein 1)
- RHOA (ras homolog family member A)
- LEP (leptin)
- PPIA (peptidylprolyl isomerase A)
- MT3 (metallothionein 3)
- FGF1 (fibroblast growth factor 1)
- HMGA2 (high mobility group AT-hook 2)
